Organism: Canis lupus familiaris
Source: Gene Ontology annotations
Aspect: biological process
Evidence codes: IEA electronic annotation

Genes annotated directly (1):
- SNCA (synuclein alpha): involved in, IEA

GO term: negative regulation of dopamine uptake involved in synaptic transmission
Any process that stops, prevents, or reduces the frequency, rate or extent of the directed movement of dopamine into a presynaptic neuron or glial cell.
Identifier: GO:0051585
Synonyms: down regulation of dopamine uptake involved in synaptic transmission; down-regulation of dopamine uptake involved in synaptic transmission; downregulation of dopamine uptake involved in synaptic transmission; negative regulation of dopamine import involved in synaptic transmission
Parent terms: is a negative regulation of neurotransmitter uptake; is a regulation of dopamine uptake involved in synaptic transmission
Regulates: negatively regulates dopamine uptake involved in synaptic transmission
